# ZSCAN32 (zinc finger and SCAN domain containing 32)

Organism: Homo sapiens
Source: ChEA3 tissue library, lymphatic
Content: genes co-expressed with the factor in samples of this tissue

Co-expressed genes (300):
RBM4B, BEND3P1, ZNF550, WDR89, RP11-894J14.5, RP11-453E17.3, GPN1, C6orf47, BEND3P3, RP11-27I1.4, INCA1, OR7E38P, RNF32, GHRL, RP3-461F17.3, BMS1P4, ARIH2, BMS1, ZFP90, API5, MRPS31P4, CENPBD1P, PAIP2, LA16C-306E5.2, GOLGA8M,
OBI1, NOL12, POLR1HASP, LINC01347, CSNK1G1, IFT70B, WASHC2EP, FADD, RPL23AP53, EAF1, VPS11, CSPG4P10, PIK3R6, RNF185, MDP1, OVCA2, SUV39H1, AC009120.3, LRRC37BP1, AC010547.9, TMEM191A, RP11-15H20.8, ADAM20P1, ANKRD18CP, TTC4,
AF011889.5, SERGEF, RP3-465N24.5, GPS2, ERVK3-1, AC068279.3, DCP1A, LASP1NB, HCG27, ALG1L2, CH17-270A2.2, POLR1H, RP11-343C2.9, ZCCHC18, AC007875.2, MRPS31P5, RP11-505K9.4, TRGV2, SMURF2P1, PIGBOS1, RP11-402G3.3, RRN3P2, RPL23AP1, RP11-23J9.7, KCTD11,
ST3GAL1P1, LINC00680, EXO5, MRPL46, CHMP4A, STRIP1, RP11-763B22.3, ANKRD20A5P, ZNF761, PFN1P4, RP1-283E3.4, TSTD3P, ALX3, CALCB, MRPL35P3, PARGP1, WASHC2FP, GAPDHS, RP11-690I21.3, IK, BMS1P7, NUPR2, CASP8AP2, SHQ1, INTS12,
TRGV1, VMA12, TRPC5OS, GNRHR, PARG, SUGT1P1, GS1-259H13.13, RP11-384K6.6, ZNF518A, C10orf143, GFOD3P, HCG22, RP11-50E11.2, MATN1, PPP1R2, RP11-343C2.7, CD99P1, MON1B, RP11-458D21.5, PFN1P8, RP11-111F5.5, AC004381.8, ZDHHC4, RNY4P13, HSPA14,
SYNJ2BP-COX16, RP11-574K11.31, ZC3H10, ULK4P2, TDH, ZBTB45, CCDC150P1, AC093642.5, ENPP7P1, HSFY2, NBPF11, RP11-382B18.5, CXorf51B, RP11-353N4.5, RP11-77K12.5, DET1, MIPEPP3, RP11-123K3.4, LRRC37A6P, RPL23AP87, PPP1R2B, RP11-402G3.5, PPP1R2P1, AC005779.2, ABHD16A,
XX-FW81066F1.2, THTPA, TSSK1B, RITA1, CTD-2666L21.1, PDZK1P1, SNUPN, GPR79P, C16orf82, AC130709.1, AC010980.2, RP11-128B16.5, PFN1P3, PDPK2P, CATSPERZ, FAM236A, RPS21P4, NBPF5P, CDIPTOSP, CST13P, MICE, ZNF345, TZMP1, RP5-937E21.8, AC096579.13,
RBBP4P2, ZNF596, PSPC1P1, RP13-33H18.1, MGAT2, TPTE, CTD-2313N18.7, H2BC1, RP11-392E22.5, CTD-2547E10.6, SRP54-AS1, RP11-141C7.2, EIF4ENIF1, INHCAP, DEFB109D, FAM238A, RP11-756A22.7, ADAM7, KCNJ13, SEC22B, NBDY, TUBA3C, RP11-262H14.11, CSPG4P11, RP11-303G3.6,
CSPG4P5, RP11-43F13.1, PGBD4P3, CFAP99, SAPCD1, RP11-206L10.8, SMIM2, RP11-73B2.6, ATE1OSP, GLUD1P2, RP11-885B4.2, RP11-104G3.2, UBE2Q2P1, OR7E126P, TMEM102, ZBTB45P1, SNAPC5, CCDC196, ZNF174, RP3-511B24.5, RP1-172N19.1, KIF27, AP4B1, OR7E47P, RP11-23J9.6,
SPDYE18, GCSHP3, SPNS1, CH17-478G19.2, SUGT1P2, RP11-407P15.1, AC005154.7, PFN1P6, CTB-161M19.2, RP11-496H1.1, TUBA3E, FIGNL2, METTL17, RP11-6L6.2, PDPR, STARD5, KDM4A, RFX4, RP11-55J15.2, GTF2IP12, TEX21P, RAB28P5, BANP, NRN1L, ZNF154,
ESRRAP2, LINC00674, CCDC179, WEE2, DEFB109B, POLDIP2, TRIM17, ZNF718, SLC25A51, RAB3A, XXBAC-BPG32J3.20, HLA-J, CH17-472G23.2, ZNF705EP, RP11-574E24.3, RPL7P42, CCDC180, RP11-795F19.5, RP11-108M9.5, BMS1P2, ARMH4, RP11-177B4.1, RP1-37E16.12, RNASE11, BBOF1,
SDHAP1, NBPF1, RP11-611O2.3, OR5BK1P, AC092835.2, MDC1, TRIM26BP, PDXDC1, PDPK1, RP4-614O4.11, STPG4, E2F4, RP11-84A14.6, AC016582.2, RAB1B, RP11-295P9.13, RP11-697N18.3, AC092651.1, RP11-274B21.2, PKD1L3, SPDYE1, AC000095.12, ZNF137P, RP11-6B6.3, CCDC200
